Organism: Mus musculus
Source: Alliance of Genome Resources curated wild-type expression
Aspect: anatomical structure
Further genes annotated only to more specific terms: 1237

Genes expressed here (13):
- Col10a1 (collagen, type X, alpha 1): (TS26, RT-PCR) PMID:24862038
- Col2a1 (collagen, type II, alpha 1): (TS26, RT-PCR) PMID:24862038
- Col6a3 (collagen, type VI, alpha 3): (TS23, RNA in situ) PMID:8806434
- Cthrc1 (collagen triple helix repeat containing 1): (TS24, RNA in situ) PMID:18779865
- Ihh (Indian hedgehog): (TS26, RT-PCR) PMID:24862038
- Kcnj15 (potassium inwardly-rectifying channel, subfamily J, member 15): (TS25, RNA in situ) PMID:10906485
- Pthlh (parathyroid hormone-like peptide): (TS26, RT-PCR) PMID:24862038
- Sox9 (SRY (sex determining region Y)-box 9): (TS26, RT-PCR) PMID:24862038
- Tgfb1 (transforming growth factor, beta 1): (TS24, immunohistochemistry) PMID:7485998
- Tgfb2 (transforming growth factor, beta 2): (TS24, RNA in situ) PMID:2015789
- Tgfb3 (transforming growth factor, beta 3): (TS24, RNA in situ) PMID:2015789
- Tnfrsf11b (tumor necrosis factor receptor superfamily, member 11b (osteoprotegerin)): (TS27, RT-PCR) PMID:24862038
- Tnfsf11 (tumor necrosis factor (ligand) superfamily, member 11): (TS27, RT-PCR) PMID:24862038

Structure: limb bone
Identifier: EMAPA:35494
Parent terms: is a bone; part of limb; part of appendicular skeleton
Child terms with annotated genes: phalanx (197); limb long bone (1225); forelimb bone (537); hindlimb bone (1147); carpal/tarsal bone (21)
